Organism: Mus musculus (genes given as human orthologs)
Source: Harmonizome dataset MPO Gene-Phenotype Associations
Set type: phenotype
Association: gene-phenotype associations from phenotyping studies of knockout mice
Measurement: association by various assays depending on phenotype

Genes (50):
ADAMTS20, AP3B1, ARCN1, ATP7A, BCL2, BLOC1S3, BLOC1S4, BLOC1S5, BLOC1S6, BRAF, DTNBP1, ECE1, EDA, EDN3, EDNRB, ELOVL3, FAS, FIG4, FOXN1, GATA3, GPR143, HPS1, HPS3, HPS4, KIT,
KRT17, KXD1, LEF1, LIPH, LMNA, LYST, MC1R, MITF, MLANA, MPZL3, MYO5A, NDP, PMEL, PRKCZ, RAB27A, RAB38, S1PR2, SLC24A5, SLC26A4, SOX10, TRAPPC6A, TYR, TYRP1, VPS33A, ZDHHC21

Gene set: abnormal melanocyte morphology
any structural anomaly of the cells that produce pigment (Mammalian Phenotype Ontology, MP_0002877)
Link: http://www.informatics.jax.org/searches/Phat.cgi?id=MP:0002877
